Kinome_576
Homo sapiens, DSigDB

Evidence: kinase inhibitor profiling, Roche panel

Targets (3):
- FLT1 (fms related receptor tyrosine kinase 1): Ki 3.98107 nM
- FLT3 (fms related receptor tyrosine kinase 3): Ki 5.01187 nM
- KDR (kinase insert domain receptor): Ki 7.94328 nM
